(S)-alpha-methyl-4-carboxyphenylglycine
Homo sapiens, Probes & Drugs

Targets (10):
- CYP3A4 (cytochrome P450 family 3 subfamily A member 4): biochemical pActivity 6.0
- GRM2 (glutamate metabotropic receptor 2): antagonist; biochemical pActivity 5.37
- GRM3 (glutamate metabotropic receptor 3): antagonist
- KMT2A (lysine methyltransferase 2A): biochemical pActivity 4.4
- MEN1 (menin 1): biochemical pActivity 4.4
- GRM1 (glutamate metabotropic receptor 1): antagonist; biochemical pActivity 5.37
- GRM5 (glutamate metabotropic receptor 5): antagonist
- GRM7 (glutamate metabotropic receptor 7): antagonist
- FFP: biochemical pActivity 4.3
- TSHR (thyroid stimulating hormone receptor): biochemical pActivity 5.4
